Organism: Mus musculus
Source: miEAA, miRTarBase mature

microRNAs (1):
- mmu-miR-7b-5p

microRNA set: Crls1
